Organism: Canis lupus familiaris
Source: Gene Ontology annotations
Aspect: molecular function
Further genes annotated only to more specific terms: 417
Evidence codes: IBA biological aspect of ancestor; IEA electronic annotation

Genes annotated directly (1):
- PARP6 (poly(ADP-ribose) polymerase family member 6): enables, IBA

Genes annotated directly: enables, IEA (45):
ATF5 CDC37 CDKN2D CEBPB CHIA CNOT9 CRY1 CRY2 CTNNB1 DGKQ DLG1 DLG2 DLG3 DLG4 EGFR EIF4ENIF1 HTT JAKMIP1 JAKMIP2 JAKMIP3 LRRC14 MOB1B MYCN PER1 PER3
PFKM PINK1 PIP5K1A PPP2R5A PRKN PTPN22 RAD23A RPS3 SGO1 SIT1 SNAI1 SP100 STRADA STUB1 TAX1BP1 TELO2 TRIP6 TTC28 TTI1 WWC2

Genes annotated directly: enables, IBA; IEA (6):
- WWC3 (WWC family member 3)
- PARP16 (poly(ADP-ribose) polymerase family member 16)
- WWC1 (WW and C2 domain containing 1)
- WDCP (WD repeat and coiled coil containing)
- LOC119868748 (protein WWC3-like)
- MYOM1 (myomesin 1)

GO term: kinase binding
Binding to a kinase, any enzyme that catalyzes the transfer of a phosphate group.
Identifier: GO:0019900
Parent terms: is a enzyme binding
Child terms with annotated genes: protein kinase binding (431); phosphatidylinositol 3-kinase catalytic subunit binding (1)
